microRNA set: TET3
Species: Homo sapiens
Database: miEAA, miRTarBase mature

microRNAs (105):
hsa-miR-4492, hsa-miR-2110, hsa-miR-142-3p, hsa-miR-583, hsa-miR-149-3p, hsa-miR-6883-5p, hsa-miR-7855-5p, hsa-miR-766-3p, hsa-miR-564, hsa-miR-195-5p, hsa-miR-106b-5p, hsa-miR-3065-3p, hsa-miR-3677-3p, hsa-miR-605-3p, hsa-miR-6780b-5p, hsa-miR-148a-5p, hsa-miR-1202, hsa-miR-4700-5p, hsa-miR-3148, hsa-miR-519d-3p, hsa-miR-6770-5p, hsa-miR-338-3p, hsa-miR-1297, hsa-miR-185-3p, hsa-miR-629-3p,
hsa-miR-4511, hsa-miR-3944-3p, hsa-miR-4439, hsa-miR-4489, hsa-miR-106b-3p, hsa-miR-548b-3p, hsa-miR-20a-5p, hsa-miR-4267, hsa-miR-6739-5p, hsa-miR-4725-3p, hsa-miR-4738-5p, hsa-miR-154-5p, hsa-miR-323b-5p, hsa-miR-641, hsa-miR-8089, hsa-miR-3150a-5p, hsa-miR-4668-5p, hsa-miR-4710, hsa-miR-3153, hsa-miR-29a-3p, hsa-miR-31-3p, hsa-miR-29b-3p, hsa-miR-17-5p, hsa-miR-3679-3p, hsa-miR-98-5p,
hsa-miR-193a-3p, hsa-miR-4446-5p, hsa-miR-762, hsa-miR-20b-5p, hsa-miR-3617-5p, hsa-miR-6736-3p, hsa-miR-3177-3p, hsa-miR-16-5p, hsa-miR-6074, hsa-miR-2053, hsa-miR-1253, hsa-miR-3613-3p, hsa-miR-6797-5p, hsa-miR-410-5p, hsa-miR-26b-5p, hsa-miR-4272, hsa-miR-5186, hsa-miR-141-3p, hsa-miR-1249-5p, hsa-miR-5584-5p, hsa-miR-218-2-3p, hsa-miR-4513, hsa-miR-3972, hsa-miR-6855-3p, hsa-miR-15a-5p,
hsa-miR-627-3p, hsa-miR-29c-3p, hsa-miR-374a-5p, hsa-miR-3194-5p, hsa-miR-584-5p, hsa-miR-3136-5p, hsa-miR-6857-3p, hsa-miR-4728-5p, hsa-miR-93-5p, hsa-miR-494-5p, hsa-miR-3151-5p, hsa-miR-4498, hsa-miR-4667-5p, hsa-miR-4465, hsa-miR-193b-3p, hsa-miR-6733-5p, hsa-miR-5697, hsa-miR-4271, hsa-miR-6813-3p, hsa-miR-758-5p, hsa-miR-5001-5p, hsa-miR-508-5p, hsa-miR-4283, hsa-miR-181c-3p, hsa-miR-6785-5p,
hsa-miR-15b-5p, hsa-miR-1306-5p, hsa-miR-3150b-5p, hsa-miR-26a-5p, hsa-miR-6867-3p
